GO term: cysteine dioxygenase activity
Species: Homo sapiens
Database: Gene Ontology annotations
Description: Catalysis of the reaction: L-cysteine + O2 = 3-sulfino-L-alanine + H+.
Identifier: GO:0017172
Parent terms: is a oxidoreductase activity, acting on single donors with incorporation of molecular oxygen, incorporation of two atoms of oxygen
Aspect: molecular function
Evidence codes: IBA biological aspect of ancestor; IDA direct assay; IEA electronic annotation; ISS sequence or structural similarity

Genes annotated directly (1):
- CDO1 (cysteine dioxygenase type 1): enables, IDA PMID:17135237; IEA; ISS; IBA
